TP53 Regulates Transcription of Genes Involved in G2 Cell Cycle Arrest
Homo sapiens, miEAA, miRPathDB Reactome mature

microRNAs (22):
- hsa-miR-1296-3p
- hsa-miR-185-5p
- hsa-miR-223-3p
- hsa-miR-24-3p
- hsa-miR-30a-5p
- hsa-miR-328-5p
- hsa-miR-34a-5p
- hsa-miR-410-3p
- hsa-miR-4447
- hsa-miR-4472
- hsa-miR-5003-5p
- hsa-miR-542-5p
- hsa-miR-548at-3p
- hsa-miR-548ay-3p
- hsa-miR-5693
- hsa-miR-574-3p
- hsa-miR-622
- hsa-miR-663a
- hsa-miR-6756-5p
- hsa-miR-6766-5p
- hsa-miR-6835-5p
- hsa-miR-92a-3p
